Gene list: MP:0000250 abnormal vasoconstriction
Species: Mus musculus
Database: Enrichr library MGI Mammalian Phenotype 2017
Set type: genes associated with a phenotype

Genes (11):
Rora Kcnk6 Agtr2 Npy1r Trpc6 Kcnmb1 Avpr1a Abcc9 Vim Poldip2 Adra2b
